# NCIH1436

Organism: Homo sapiens
Source: Harmonizome dataset CCLE Cell Line Gene CNV Profiles
Set type: cell line
Association: gene-cell line associations by copy number variation of gene across cell lines
Measurement: copy number variation by microarray

disease: carcinoma; classic small cell lung cancer (lung primary) (Cell Line Ontology, CLO_0007996)

High copy number (167):
DDX39A, FRMPD2, MC1R, TUBB3, TCF25, MAGEA8, INSYN2A, ALDH3A1, C10orf90, FANK1, C10orf88, CUZD1, FAM24B, LOC399815, FAM24B-CUZD1, SLC47A2, ALDH3A2, ZRANB1, MIR4296, FAM53B, CTBP2, C10orf120, NPS, ULK2, DMBT1L1,
TEX36-AS1, TEX36, MKI67, DHX32, BCCIP, MIR4484, IKZF5, PSTK, FAM24A, OAT, NKX1-2, LHPP, FOXI2, SLC47A1, FLJ37035, LOC283038, UROS, MMP21, EPN2-IT1, EPN2-AS1, EEF1AKMT2, BUB3, HMX2, HMX3, ACADSB,
XPNPEP1, ADD3-AS1, RNF112, ADD3, ADAM12, CLRN3, MIR1180, MAPK7, B9D1, MFAP4, EDRF1, LRRC37A2, FAM204A, RAB11FIP2, PTPRE, CASC2, CHST15, ADRA2A, RPL13AP6, MGMT, PDCD4-AS1, BBIP1, SHOC2, MIR4680, PDCD4,
GPR26, SMNDC1, CPXM2, SMC3, RBM20, EPN2, MXI1, NSF, GPAM, DUSP5, MIR4297, EBF3, GLRX3, EDA, CTAGE7P, C10orf143, MIR548Q, DOCK1, MIR4682, ABRAXAS2, PRLHR, PRDX3, SFXN4, GFRA1, CCDC172,
MIR4483, PLEKHS1, NHLRC2, DCLRE1A, NANOS1, ENO4, SNORA19, MIR4681, EIF3A, CASP7, HABP2, NRAP, ZDHHC6, MCMBP, SEC23IP, CACUL1, PNLIPRP2, PNLIPRP1, PNLIP, PNLIPRP3, DENND10, TRUB1, ADRB1, MIR4295, FHIP2A,
SPMIP5, SHTN1, TIAL1, AFAP1L2, RGS10, KCNK18, MIR3663, EMX2, VAX1, EMX2OS, SLC18A2, BAG3, MIR2110, TDRD1, HSPA12A, GRK5, VWA2, PDZD8, ACSL5, TCF7L2, INPP5F, CCDC186, ABLIM1, PLPP4, NSFP1,
BOK-AS1, AIG1, WDR11-DT, MIR378C, TBC1D3H, VTI1A, NSMCE4A, GPR158, WDR11, ATRNL1, TACC2, TECTB, BNIP3, PPP2R2D, PLEKHA1, ARMS2, MIR3941

Low copy number (651):
GAL3ST1, ADAMTS2, CACNB2, PERP, PSMF1, SORCS2, ATG9B, PPP2R2C, MIR3616, ZMYND8, RARS1, FBLL1, PANK3, MIR103A1, MIR103B1, PNPLA6, RUFY1, HNRNPH1, NSDHL, ITGA11, RBMXL3, ARSF, LINC00971, MIR378E, SPDL1,
C5orf58, LINC01366, MIR3912, MAPK9, TBC1D9B, SCGB3A1, MGAT4B, MIR1229, LTC4S, CNOT6, MIR340, MAML1, CANX, MIR4634, DRD1, SFXN1, MIR218-2, MSX2, DBN1, F12, PFN3, PRR7, GRK6, PRR7-AS1, PDLIM7,
FAM193B, DDX41, B4GALT7, TMED9, DOK3, RMND5B, NHP2, N4BP3, GMCL2, FAM153CP, PROP1, SYNPR, ZNF454, ZNF354C, ZNF879, TM2D3, LINS1, ALDH1A3, ASB7, KCNMB1, NPM1, FGF18, UBE2Q2P2, FOXI1, GPRIN1,
CDHR2, RNF44, ARL10, KIAA1191, HIGD2A, NOP16, SNCB, MIR4281, LOC100507387, RPL26L1, LOC100268168, DUSP1, TARS3, SQSTM1, MRNIP, FLT4, CPEB4, RNF130, OR4F15, OR4F6, SNORA74B, BOD1, CREBRF, NKX2-5, ATP6V0E1,
SLC34A1, SPATA41, OR4F13P, FGFR4, CADM2, AACSP1, NOS3, JAZF1, RANBP17, LOC100507472, WWC1, TLX3, FAF2, CLTB, SIMC1, OR2Y1, LINC00847, HEIH, MGAT1, ZFP62, EIF4E1B, CPLX2, NSG2, C5orf47, FLJ16171,
GABRP, STC2, BNIP1, LOC285593, RGS14, PRELID1, RAB24, LMAN2, MXD3, ZNF346, LOC202181, THOC3, NEURL1B, NBAS, HNRNPAB, PHYKPL, BTNL9, CLK4, ZNF354A, ZNF354B, MIR585, ZFP2, SELENOS, SNRPA1, TTC23,
DNM1P46, FBXW11, LOC643201, ERGIC1, GFPT2, ATP2B1-AS1, CERS3, COG2, HK3, UIMC1, EPHA3, NDNF, MIR4638, TSHZ2, GRM6, TRIM41, LYSMD4, MEF2A, TSPAN17, UNC5A, LRRC28, LCP2, LINC00486, EFCAB9, UBTD2,
SH3PXD2B, OR2V1, TRIM52, CHSY1, ERC2, LINC00924, LETR1, TRIM7, LRCH2, NR2F2, MIR1469, LRRK1, SYNM, PGPEP1L, RASGEF1C, SMCO2, OR2V2, GRPEL1, FLJ36777, CFAP184, TADA2B, LOC100129931, MIR4454, LOC93622, MRFAP1L1,
S100P, BLOC1S4, MRFAP1, KIAA0232, ARRDC4, MIR4714, NSD1, SPATA8, MIR4798, SLIT2-IT1, MAN2B2, FAM169BP, MIR218-1, TBC1D14, PACRGL, MIR4274, DAZL, SNORD96A, OXNAD1, DPH3, INSYN2B, KCNH7, SUSD5, HRH2, EOMES,
MIR5091, NKX3-2, LINC01096, LINC01097, MIR128-2, EPM2AIP1, LRRC3B, PDCD6IP, DCLK3, C1QTNF7, UBP1, CPEB2, ZNF518B, PRSS45P, MIR3714, PLCL2, GPD1L, FAT2, TIMP4, TMPPE, FBXL2, CLRN2, MED28, LAP3, CMC1,
AZI2, BOD1L1, LINC01085, MIR563, CC2D2A, ZBED11, CD38, CPEB2-DT, TAPT1-AS1, FGFBP1, TAPT1, FGFBP2, HACD2, FGD5-AS1, MRPS25, TRANK1, ZNF860, CMTM6, DYNC1LI1, DCAF16, CRTAP, MIR572, HS3ST1, QDPR, BZW2,
MIR4270, CCR4, APRG1, USP17L12, USP17L25, USP17L17, USP17L29, USP17L15, USP17L10, USP17L9P, USP17L13, USP17L11, USP17L24, USP17L27, USP17L21, USP17L6P, USP17L5, USP17L22, USP17L20, USP17L19, USP17L26, USP17L18, USP17L30, USP17L28, EIF1B,
METTL6, SH3BP5-AS1, CAPN7, COL6A4P1, TEX11, FBXL5, BST1, MIR378D1, ANKRD28, CCK, MIR548I2, NEK10, JAKMIP1, MKRN2OS, TSEN2, TAMM41, SNORD95, VENTXP7, KCNIP1, CNTN4, WFS1, SLC22A13, OXSR1, NR2C2, SGO1-AS1,
SGO1, PP2D1, CNOT10, STT3B, CMTM8, RPSA, SNORA6, SNORA62, CSRNP1, MOBP, XIRP1, SATB1, CCR8, WDR48, GORASP1, NCAPG, MIR885, SLC75A1, SH3BP2, ACVR2B-AS1, MKRN2, COLQ, HACL1, PHACTR1, GOLGA4,
EAF1, RPL14, DRD5, MIR3138, ZNF620, ZNF621, ZNF619, STAC, HIGD1A, MYD88, LOC285484, MIR26A1, LOC650293, HMX1, PLCD1, VILL, RACK1, ACVR2B, RBSN, SLC4A7, PSAPL1, LOC100133461, KRABD1, CYP8B1, BRK1,
FANCD2OS, FGD5, CIDECP1, EMC3, LOC401052, FANCD2, CAMK1, BRPF1, OGG1, TADA3, ARPC4, CPNE9, PRRT3, CRELD1, CIDEC, PRRT3-AS1, JAGN1, IL17RE, SLC25A38, VHL, FAM184B, OSBPL10-AS1, RAB5A, HTRA3, TRMT44,
LINC00923, MIR4791, TTC21A, MXD4, MIR4800, HAUS3, GHRLOS, GHRL, LINC00852, NOP14, NOP14-AS1, TRIM71, SS18L2, SNORA7A, RPL32, ZBTB47, NKTR, ACKR2, TMEM40, MLH1, ENTPD3, HGFAC, LRPAP1, BTD, HSP90AB2P,
LRRFIP2, CCDC174, CAV3, HTT-AS, CRMP1, SH3BP5, WDR1, GRIP2, CCDC13, CCDC13-AS1, KLHL40, LINC00955, ACAA1, DLEC1, CLNK, RFTN1, NKIRAS1, RPL15, ADRA2C, ZNF662, HDAC11, LSM3, POMGNT2, LHFPL4, RPUSD3,
MTMR14, IL17RC, XPC, POLN, EFHB, LOC339862, ACOX3, CX3CR1, LYZL4, LOC100505912, XCR1, SEC13, ADD1, GRK4, RGS12, SEC22C, LINC00606, TNIP2, LINC00693, DOK7, ZCWPW2, HRH1, SLC6A1-AS1, SCN11A, SCN10A,
FAM194C, SNRK-AS1, KAT2B, SNRK, EIF1B-AS1, CXCR6, CHCHD4, ADAMTS9, EXOG, UBE2E1, NUP210, TTLL3, ARPC4-TTLL3, ABHD5, DOCK2, TMEM128, OTOP1, LYAR, ZBTB49, RAB28, KCNH8, RAD18, CCR1, TATDN2, CAND2,
TCAIM, ZNF445, FAM193A, ZNF35, ZNF197, ZNF660, ZNF502, KIAA1143, ZNF501, ZKSCAN7, MSX1, ARPP21, SSUH2, ENTPD3-AS1, LINC01587, GPR12, CDCP1, CLEC3B, EXOSC7, CCR9, DPYS, SHISA2, HHATL, TMEM158, GPR78,
LINC00312, FGD5P1, LZTFL1, GASK1A, AFAP1-AS1, THUMPD3-AS1, SETD5, CCR3, RNF4, GPC5, CCR2, CCR5, ADGRA3, CCRL2, STK10, TMEM43, MIR138-1, BMERB1, MIR564, TMEM42, TGM4, WNT7A, KIF15, CYTL1, KCNIP4-IT1,
FAM86EP, AMY2A, RNF6, LIMD1-AS1, LIMD1, SLC6A1, OXTR, SLIT2, MSANTD1, TPTE2P6, LARS2-AS1, CRIPTO, ALS2CL, PRSS50, CPZ, LOC100132146, SLC6A20, TPRXL, LINC00620, LRRC2, PRSS46P, THUMPD3, SLC22A14, NSG1, STX18,
FAM153B, RPH3AL, CFAP99, SACM1L, CMTM7, CPAP, CLASP2, TOPAZ1, RTP3, GBA3, MTMR6, NUP58, CDK8, ZDHHC3, RNF17, C1QTNF9, HTT, PABPC3, AFAP1, TMIE, PTEN, AMER2, LCORL, IGF1R, PCOTH,
C1QTNF9B, XYLB, SPATA13-AS1, SHLD2, ZFYVE28, PPARGC1A, SLC6A6, LDB2, PPARG, PROM1, SESTD1, GADL1, MICU2, SH3TC1, LINC00327, LTF, VIPR1, ATP2B2, SYN2, MIR2276, SLC6A11, SAP18, SKA3, MRPL57, ZDHHC20,
PCSK6, LARS2, LMCD1, VGLL4, ATP12A, EVC, MYRIP, WASF3, BASP1P1, MIPEP, ANO10, CTNNB1, PLXNA4, UBE2E2, SACS, IL17D, EEF1AKMT1, RAF1, STX18-AS1, GLB1, FYCO1, SCN5A, XPO4, PTH1R, PRSS42P,
RNU6-67P
